# nuclear-transcribed mRNA poly(A) tail shortening

Organism: Canis lupus familiaris
Source: Gene Ontology annotations
Aspect: biological process
Evidence codes: IBA biological aspect of ancestor; IEA electronic annotation

Shortening of the poly(A) tail of a nuclear-transcribed mRNA from full length to an oligo(A) length.

Genes annotated directly (1):
- PAN2 (poly(A) specific ribonuclease subunit PAN2): involved in, IEA; IBA

Genes annotated directly: involved in, IBA; IEA (4):
CNOT6, PNLDC1, SAMD4B, ZFP36

Genes annotated directly: involved in, IBA (7):
- PDE12 (phosphodiesterase 12)
- ZFP36L1 (ZFP36 ring finger protein like 1)
- CNOT9 (CCR4-NOT transcription complex subunit 9)
- CNOT3 (CCR4-NOT transcription complex subunit 3)
- CNOT4 (CCR4-NOT transcription complex subunit 4)
- NOCT (nocturnin)
- ZFP36L2 (ZFP36 ring finger protein like 2)

Genes annotated directly: involved in, IEA (4):
- PARN (poly(A)-specific ribonuclease)
- SAMD4A (sterile alpha motif domain containing 4A)
- PAN3 (poly(A) specific ribonuclease subunit PAN3)
- CNOT7 (CCR4-NOT transcription complex subunit 7)

Identifier: GO:0000289
Parent terms: is a nuclear-transcribed mRNA catabolic process; part of nuclear-transcribed mRNA catabolic process, deadenylation-dependent decay
